# priapism

Organism: Drosophila melanogaster
Source: Alliance of Genome Resources disease annotations
Evidence codes: IEA electronic annotation

A peripheral vascular disease characterized by blood trapped in the penis that is unable to drain.

Associated genes (1):
- Tg (Transglutaminase): implicated via orthology, IEA based on F13A1 (Hsa)

Identifier: DOID:9286
Synonyms: mentulagra; priapisms
Parent terms: is a penile disease; is a peripheral vascular disease
